# Aplasia/Hypoplasia involving the skeletal musculature

Organism: Homo sapiens
Source: DisGeNET, all sources
Class: Finding

Score 0.1 to 0.3 (19):
- COL4A1 (collagen type IV alpha 1 chain)
- DAG1 (dystroglycan 1)
- FKTN (fukutin)
- LARGE1 (LARGE xylosyl- and glucuronyltransferase 1)
- RXYLT1 (ribitol xylosyltransferase 1)
- POMT1 (protein O-mannosyltransferase 1)
- B4GAT1 (beta-1,4-glucuronyltransferase 1)
- PHGDH (phosphoglycerate dehydrogenase)
- POMT2 (protein O-mannosyltransferase 2)
- PSAT1 (phosphoserine aminotransferase 1)
- INPP5K (inositol polyphosphate-5-phosphatase K)
- POMGNT1 (protein O-linked mannose N-acetylglucosaminyltransferase 1 (beta 1,2-))
- PIEZO2 (piezo type mechanosensitive ion channel component 2)
- SIL1 (SIL1 nucleotide exchange factor)
- FKRP (fukutin related protein)
- POMK (protein O-mannose kinase)
- POMGNT2 (protein O-linked mannose N-acetylglucosaminyltransferase 2 (beta 1,4-))
- B3GALNT2 (beta-1,3-N-acetylgalactosaminyltransferase 2)
- CRPPA (CDP-L-ribitol pyrophosphorylase A)

UMLS: C4025773
